Organism: Mus musculus
Source: miEAA, TransmiR Transcription factors precursor

microRNAs (1):
- mmu-mir-6236

microRNA set: Cry1
